Organism: Homo sapiens
Source: Alliance of Genome Resources disease annotations
Evidence codes: IEA electronic annotation

Associated genes (2):
- KARS1 (lysyl-tRNA synthetase 1): implicated via orthology, IEA based on KRS1 (Sce)
- VPS11 (VPS11 core subunit of CORVET and HOPS complexes): implicated via orthology, IEA based on vps11 (Dre)

Disease: hypomyelinating leukoencephalopathy
An autosomal dominant cerebellar ataxia that is characterized by nystagmus, spasticity, and a distinct pattern of MRI abnormalities.
Identifier: DOID:0050987
Parent terms: is a autosomal dominant cerebellar ataxia; is a Leukoencephalopathies
